Organism: Escherichia coli K-12 MG1655
Source: iModulonDB, dataset modulome
Method: independent component analysis of an RNA expression compendium
Expression variance explained: 0.23%

Member genes:
- cdaR (b0162): DNA-binding transcriptional activator CdaR [Transcription]
- dmlA (b1800): D-malate/3-isopropylmalate dehydrogenase (decarboxylating) [Energy production and conversion]
- ygbJ (b2736): putative L-threonate dehydrogenase [Lipid transport and metabolism]
- ygbK (b2737): putative 3-oxo-tetronate kinase YgbK [Function unknown]
- ygbL (b2738): putative 3-oxo-tetronate 4-phosphate decarboxylase YgbL [Carbohydrate transport and metabolism]
- ygbM (b2739): putative 2-oxo-tetronate isomerase YgbM [Carbohydrate transport and metabolism]
- gudD (b2787): D-glucarate dehydratase [Cell wall/membrane/envelope biogenesis]
- gudX (b2788): glucarate dehydratase-related protein [Cell wall/membrane/envelope biogenesis]
- gudP (b2789): galactarate/glucarate/glycerate transporter GudP [Inorganic ion transport and metabolism]
- garK (b3124): glycerate 2-kinase 1 [Carbohydrate transport and metabolism]
- garR (b3125): tartronate semialdehyde reductase [Lipid transport and metabolism]
- garL (b3126): alpha-dehydro-beta-deoxy-D-glucarate aldolase [Carbohydrate transport and metabolism]
- garP (b3127): galactarate/glucarate/glycerate transporter GarP [Inorganic ion transport and metabolism]
- garD (b3128): galactarate dehydratase [Amino acid transport and metabolism]

iModulon: Sugar Diacid iModulon
Regulator: CdaR
Function: Transport and catabolism of carbohydrate diacids (galacatarate and glucarate)
Category: Carbon Metabolism
Overlap with the known regulon: precision 64%, recall 100%
